ESCRT IV complex
Saccharomyces cerevisiae S288C, Gene Ontology annotations

An ESCRT complex that has AAA-ATPase activity and is involved in ESCRT-mediated intralumenal vesicle formation and the final stages of cytokinesis. The complex catalyzes disassembly of the ESCRT III filament around the neck of the budding vesicle in an ATP-driven reaction, resulting in membrane scission and recycling of the ESCRT III components back to the cytosol. In yeast, it is formed by the AAA ATPase Vps4 and its cofactor Vta1.

Identifier: GO:1990621
Synonyms: ESCRT-IV
Parent terms: is a ESCRT complex; is a membrane protein complex; is a ATPase complex; part of endosome membrane
Aspect: cellular component
Evidence codes: IDA direct assay

Genes annotated directly (2):
- VPS4 (AAA family ATPase VPS4): part of, IDA PMID:20696398
- VTA1 (Vta1p): part of, IDA PMID:20696398
